KIT (KIT proto-oncogene, receptor tyrosine kinase)
Homo sapiens, KEA3, STRING.bind library

Content: physical partners from STRING

Interacting proteins (78):
- SHC4 (SHC adaptor protein 4)
- EPN3 (epsin 3)
- FER (FER tyrosine kinase)
- SOS1 (SOS Ras/Rac guanine nucleotide exchange factor 1)
- EPN1 (epsin 1)
- FES (FES proto-oncogene, tyrosine kinase)
- PDGFB (platelet derived growth factor subunit B)
- ENTHD1 (ENTH domain containing 1)
- PDGFA (platelet derived growth factor subunit A)
- LRRK2 (leucine rich repeat kinase 2)
- PIK3R3 (phosphoinositide-3-kinase regulatory subunit 3)
- EPO (erythropoietin)
- PTPN11 (protein tyrosine phosphatase non-receptor type 11)
- LCK (LCK proto-oncogene, Src family tyrosine kinase)
- SOCS1 (suppressor of cytokine signaling 1)
- STAT5A (signal transducer and activator of transcription 5A)
- GRB7 (growth factor receptor bound protein 7)
- STAT1 (signal transducer and activator of transcription 1)
- SHC1 (SHC adaptor protein 1)
- PIK3R2 (phosphoinositide-3-kinase regulatory subunit 2)
- VEGFC (vascular endothelial growth factor C)
- CBL (Cbl proto-oncogene)
- ANOS1 (anosmin 1)
- PECAM1 (platelet and endothelial cell adhesion molecule 1)
- GRAPL (GRB2 related adaptor protein like)
- PIK3R1 (phosphoinositide-3-kinase regulatory subunit 1)
- JAK2 (Janus kinase 2)
- CSF2 (colony stimulating factor 2)
- CRKL (CRK like proto-oncogene, adaptor protein)
- SRC (SRC proto-oncogene, non-receptor tyrosine kinase)
- LCTL (lactase like)
- KL (klotho)
- CHEK1 (checkpoint kinase 1)
- TEC (tec protein tyrosine kinase)
- PRKCA (protein kinase C alpha)
- PLCG2 (phospholipase C gamma 2)
- NCK1 (NCK adaptor protein 1)
- PTPRQ (protein tyrosine phosphatase receptor type Q)
- RANBP9 (RAN binding protein 9)
- EPOR (erythropoietin receptor)
- SYP (synaptophysin)
- SH2B3 (SH2B adaptor protein 3)
- GRB2 (growth factor receptor bound protein 2)
- NCK2 (NCK adaptor protein 2)
- SOCS7 (suppressor of cytokine signaling 7)
- YES1 (YES proto-oncogene 1, Src family tyrosine kinase)
- SHC3 (SHC adaptor protein 3)
- IRF3 (interferon regulatory factor 3)
- SHC2 (SHC adaptor protein 2)
- SOCS6 (suppressor of cytokine signaling 6)
- RPS27A (ribosomal protein S27a)
- SH2B2 (SH2B adaptor protein 2)
- STAP1 (signal transducing adaptor family member 1)
- GRAP2 (GRB2 related adaptor protein 2)
- KLB (klotho beta)
- GAB2 (GRB2 associated binding protein 2)
- EPN2 (epsin 2)
- HSP90AB1 (heat shock protein 90 alpha family class B member 1)
- VEGFA (vascular endothelial growth factor A)
- CBLC (Cbl proto-oncogene C)
- NRP1 (neuropilin 1)
- JAK3 (Janus kinase 3)
- PIK3CA (phosphatidylinositol-4,5-bisphosphate 3-kinase catalytic subunit alpha)
- STAT3 (signal transducer and activator of transcription 3)
- FLRT3 (fibronectin leucine rich transmembrane protein 3)
- GRAP (GRB2 related adaptor protein)
- KITLG (KIT ligand)
- LYN (LYN proto-oncogene, Src family tyrosine kinase)
- PTPN6 (protein tyrosine phosphatase non-receptor type 6)
- CBLB (Cbl proto-oncogene B)
- PTPRU (protein tyrosine phosphatase receptor type U)
- STAT5B (signal transducer and activator of transcription 5B)
- GRB10 (growth factor receptor bound protein 10)
- LRRK1 (leucine rich repeat kinase 1)
- FYN (FYN proto-oncogene, Src family tyrosine kinase)
- RACK1 (receptor for activated C kinase 1)
- LCT (lactase)
- PLCG1 (phospholipase C gamma 1)
